# holoprosencephaly

Organism: Homo sapiens
Source: DISEASES (Jensen lab), knowledge channel; confidence from 1 to 5

A congenital nervous system abnormality characterized by failed or incomplete separation of the forebrain early in gestation; it is accompanied by a spectrum of characteristic craniofacial anomalies.

Genes annotated directly: confidence 4, UniProtKB-KW (5):
CDON, CNOT1, FGFR1, PLCH1, STAG2

Genes annotated directly: confidence 5, MedlinePlus | confidence 4, UniProtKB-KW (6):
PTCH1, TGIF1, ZIC2, SHH, GLI2, SIX3

Genes annotated directly: confidence 5, MedlinePlus (5):
FGF8 CRIPTO FOXH1 NODAL DISP1

Identifier: DOID:4621
Synonyms: alobar holoprosencephalies; alobar holoprosencephaly; arhinencephalies; Arhinencephaly; DeMyer sequence; Holoprosencephalies
Parent terms: is a chromosomal disease; is a syndrome; is a congenital nervous system abnormality; is a Agenesis of Corpus Callosum; is a Multiple Abnormalities; is a Craniofacial Abnormalities
